Coloboma of optic papilla
Homo sapiens, Enrichr library Rare Diseases AutoRIF Gene Lists

Set type: genes associated with a disease
Resource: https://amp.pharm.mssm.edu/geneshot/

Genes (45):
- ABO (ABO, alpha 1-3-N-acetylgalactosaminyltransferase and alpha 1-3-galactosyltransferase)
- ADAMTS16 (ADAM metallopeptidase with thrombospondin type 1 motif 16)
- APC (APC regulator of Wnt signaling pathway)
- APCS (amyloid P component, serum)
- BCOR (BCL6 corepressor)
- BCR (BCR activator of RhoGEF and GTPase)
- BOLL (boule RNA binding protein)
- C3 (complement C3)
- CDH7 (cadherin 7)
- CHD7 (chromodomain helicase DNA binding protein 7)
- COL4A3 (collagen type IV alpha 3 chain)
- COL4A4 (collagen type IV alpha 4 chain)
- COL4A5 (collagen type IV alpha 5 chain)
- DPT (dermatopontin)
- ERG (ETS transcription factor ERG)
- FGF8 (fibroblast growth factor 8)
- FOXC1 (forkhead box C1)
- FOXE3 (forkhead box E3)
- FOXG1 (forkhead box G1)
- FZD5 (frizzled class receptor 5)
- GFAP (glial fibrillary acidic protein)
- HES1 (hes family bHLH transcription factor 1)
- HPD (4-hydroxyphenylpyruvate dioxygenase)
- HS6ST1 (heparan sulfate 6-O-sulfotransferase 1)
- HS6ST2 (heparan sulfate 6-O-sulfotransferase 2)
- KIF21A (kinesin family member 21A)
- KRAS (KRas proto-oncogene, GTPase)
- MMP19 (matrix metallopeptidase 19)
- NAA10 (N-alpha-acetyltransferase 10, NatA catalytic subunit)
- NDST1 (N-deacetylase and N-sulfotransferase 1)
- NDST2 (N-deacetylase and N-sulfotransferase 2)
- PAX2 (paired box 2)
- PAX6 (paired box 6)
- POLE (DNA polymerase epsilon, catalytic subunit)
- PORCN (porcupine O-acyltransferase)
- RAN (RAN, member RAS oncogene family)
- REN (renin)
- RHO (rhodopsin)
- RHOA (ras homolog family member A)
- RPE (ribulose-5-phosphate-3-epimerase)
- SH3PXD2B (SH3 and PX domains 2B)
- SHH (sonic hedgehog signaling molecule)
- SOX2 (SRY-box transcription factor 2)
- VAX1 (ventral anterior homeobox 1)
- WNT8B (Wnt family member 8B)
